Organism: Homo sapiens
Source: Enrichr library Virus-Host PPI P-HIPSTer 2020
Set type: human proteins that interact, or are predicted to interact, with a virus or viral protein
Resource: http://phipster.org/

Genes (52):
MEX3C, DIAPH1, ENAH, MSN, YLPM1, NPM1, SUMO2, CD8A, EP300, LILRB1, FASLG, ESR1, CDK2, FN1, HSP90AB1, PDE4D, FMNL1, ELAVL1, DAAM1, SRC, DTX3, RBM15, PRSS1, TRIM28, EVL,
HSP90AA1, CTNNB1, DIDO1, TP53, STAT1, TARS1, BRCA1, HSPA5, TUBB, ARRB2, EZR, BAG3, SNRPE, GSK3B, TRIB3, ITGA4, WASF1, ARHGEF4, STAT3, SRPK2, PFAS, GRB2, VCAM1, VARS1, SNRPD1,
ARHGEF11, EGFR

Set: Norovirus Hu/GII.4/NIHIC17.9/2013/USA protein p48 (gene: POL)
